GO term: rDNA heterochromatin
Species: Macaca mulatta
Database: Gene Ontology annotations
Description: A region of heterochromatin located at the rDNA repeats in a chromosome.
Identifier: GO:0033553
Synonyms: ribosomal DNA heterochromatin
Parent terms: is a heterochromatin
Aspect: cellular component
Evidence codes: IBA biological aspect of ancestor; IEA electronic annotation

Genes annotated directly (5):
- BAZ2A (bromodomain adjacent to zinc finger domain 2A): is active in, IBA
- NOP53 (NOP53 ribosome biogenesis factor): colocalizes with, IEA
- RRP8 (ribosomal RNA processing 8): located in, IEA
- SIRT1 (sirtuin 1): is active in, IBA | located in, IEA
- SUV39H1 (SUV39H1 histone lysine methyltransferase): located in, IEA
